# DNAJB4

Organism: Homo sapiens
Source: Enrichr library BioPlex 2017
Set type: proteins that physically interact with the named protein or belong to its complex
Resource: http://bioplex.hms.harvard.edu/

Genes (16):
- TTLL12 (tubulin tyrosine ligase like 12)
- WRAP73 (WD repeat containing, antisense to TP73)
- P2RX6 (purinergic receptor P2X 6)
- TBL1Y (transducin beta like 1 Y-linked)
- APOBEC3D (apolipoprotein B mRNA editing enzyme catalytic subunit 3D)
- GLB1 (galactosidase beta 1)
- SYNM (synemin)
- TTLL1 (TTL family tubulin polyglutamylase complex subunit L1)
- MANSC1 (MANSC domain containing 1)
- C3orf38 (chromosome 3 open reading frame 38)
- TBC1D22A (TBC1 domain family member 22A)
- KCNC4 (potassium voltage-gated channel subfamily C member 4)
- ABHD15 (abhydrolase domain containing 15)
- ANGPTL4 (angiopoietin like 4)
- DNAJB1 (DnaJ heat shock protein family (Hsp40) member B1)
- DNAJB5 (DnaJ heat shock protein family (Hsp40) member B5)
